Phenotype: Prominent coccyx
Species: Homo sapiens
Database: Human Phenotype Ontology gene annotations
Identifier: HP:0040016
Synonyms: Prominent tailbone
Parent terms: is a Abnormal coccyx morphology
Child terms with annotated genes: Prominent protruding coccyx (2)

Genes with this phenotype in their diseases (5):
- TAF1 (TATA-box binding protein associated factor 1): intellectual developmental disorder, X-linked, syndromic 33 (OMIM:300966, 9/10)
- SH3PXD2B (SH3 and PX domains 2B): Frank-Ter Haar syndrome (OMIM:249420, 12/15)
- COLEC10 (collectin subfamily member 10): 3MC syndrome (ORPHA:293843, occasional)
- COLEC11 (collectin subfamily member 11): 3MC syndrome (ORPHA:293843, occasional)
- MASP1 (MBL associated serine protease 1): 3MC syndrome (ORPHA:293843, occasional)

Further genes annotated to more specific terms (1):
TBX15
